apical dendrite
Macaca mulatta, Gene Ontology annotations

A dendrite that emerges near the apical pole of a neuron. In bipolar neurons, apical dendrites are located on the opposite side of the soma from the axon.

Identifier: GO:0097440
Parent terms: is a dendrite
Aspect: cellular component
Evidence codes: IEA electronic annotation

Genes annotated directly (1):
- MAP2 (microtubule associated protein 2): is active in, IEA

Genes annotated directly: located in, IEA (5):
NEURL1, CLU, OSBP2, SLC4A10, SEZ6
